Erectile dysfunction_Penis Erectile Tissue_GSE2457
Homo sapiens, Harmonizome dataset GEO Signatures of Differentially Expressed Genes for Diseases

Study: GSE2457
Link: http://www.ncbi.nlm.nih.gov/geo/query/acc.cgi?acc=GSE2457
Set type: disease perturbation
Association: gene-disease associations by differential expression of gene following disease perturbation
Measurement: gene expression by microarray

Increased expression (300):
ILF3, SIN3B, MTREX, PSME1, EIF3A, PLSCR3, MDK, RETSAT, FNBP4, IDE, ZFAND5, KHDRBS1, HGS, TAF5, EIF4ENIF1, NUDT21, RTEL1, PCGF3, SRSF1, B2M, HADH, EFR3A, MRTO4, FAM32A, YLPM1,
GRWD1, FLOT2, TRAK1, YPEL3, DYNC1H1, STK25, WDR74, VWA8, PRPF38B, DMTF1, EIF3H, ASH2L, CHKB, MECR, B3GALNT1, EHMT1, RHOBTB1, RRAGC, AHCYL1, PHF21A, CYP4B1, WDR33, USP33, KLHL6, UHRF2,
LPL, AGPAT2, PLEKHG5, MBD6, DAZAP2, KCTD18, EMC10, DNMBP, MLLT6, RPS2, NCAPH2, TEAD3, CKAP5, PTGES3, SMAD2, PARP14, PLEKHB2, UTP4, ZFAND2B, CAP1, TBC1D25, SMU1, PARL, ARID3B, SCAF4,
DEGS1, MIER2, NUMA1, PPAN, PRUNE2, LRFN5, WDR1, PFKFB2, SOCS5, PHF2, DGAT1, BTF3, MYO1B, ALDH16A1, CTNNBL1, DECR2, RBM10, METTL14, CELSR3, F2RL1, XAB2, ZNF830, GRK4, TAAR1, EHBP1,
QTRT1, CCT2, SMAD4, DEPDC5, KEAP1, CAPN10, NONO, SCG5, GNS, LIPT2, NUDT4, ACAA2, UBE2I, XPO5, IMPDH2, RPL7A, TLN1, KCNH3, CCT7, KREMEN1, MAEA, TXNRD3, TRIM41, KIDINS220, HDAC2,
SAP130, SNX16, CPSF4, HBP1, INSR, HSD17B4, DENND6A, CNOT9, FAHD1, PICALM, CORO1B, COMTD1, ENPP4, YTHDC1, ZC3H10, ACADVL, RASSF4, ZMIZ2, IQCB1, PCSK4, AP2M1, LYPLA2, ZFYVE26, CNOT8, LGR4,
CTSZ, SMAD5, EIF2B1, GOLGA7, CHMP2A, LEPROT, FBXO7, NOB1, MAU2, CDK11A, UBR5, ARHGDIA, MAP3K12, TRA2A, ACADL, TOR1AIP2, BMPR1A, LDB1, KCTD10, TRIM28, RALBP1, COX15, VAT1, NOP16, CNPPD1,
PRSS23, FBXL3, ADGRE5, RAD50, AKT1, TROAP, CLK1, ZNF574, CLK4, KPNB1, YWHAH, TNK2, ZUP1, EP400, SLC30A3, CTCF, USP19, UBXN6, CHD2, PTPRN2, SF3A3, C3, PRIM1, DNASE2, TCF20,
FBXW8, HEXIM1, GUSB, TARS2, ZNF597, HNRNPA0, SLC20A2, OXA1L, KLHL25, ADCY4, SERINC3, SNRPB, MNT, SNX1, GIT2, MAK16, PCYT1A, FGFR2, PHF5A, FBP2, MITF, SLC25A27, CD46, ARMCX3, TELO2,
EIF4B, IVNS1ABP, CYTH3, DDX46, RNPS1, NUP93, SESTD1, PARG, NGDN, CALCOCO1, CNOT10, IDH2, EREG, ZFP36L1, EIF2B3, CHCHD6, GRN, XPC, TSPAN4, RETREG2, CCDC51, EZH1, PHKG2, SLC25A20, TPP1,
TXNIP, LIMS2, CTSS, VMA22, PCBP2, RAD21, YWHAB, NCDN, INPP5D, PNPLA7, SP1, ITM2B, NPM1, VPS16, SIRPA, MNAT1, KLC4, FTH1, YTHDF1, LTV1, SIGMAR1, SLU7, PLIN3, FRMD6, A1CF,
RAB24, SEPHS1, DCLRE1B, ACTL6A, SMPD2, PINX1, BRI3, ACIN1, SLC12A7, CSRP1, EIF3F, PTPN23, SYNJ1, RAB11B, ATP6AP1, KBTBD2, INSL3, NUP42, LMO7, ZFYVE27, SH3GL1, KLRD1, NR1D2, TBK1, APLP2

Decreased expression (300):
VPS26A C1QTNF6 NDUFS8 POP4 NID1 KAT14 UBE2N MORF4L2 CIAO2A HS3ST2 GNL3L CALU LTBP3 NMBR CEP350 PSMG1 PDAP1 UBE2L3 RAP1GDS1 ERH FLAD1 TRIAP1 PSMC3 PEBP1 DARS1
TM2D2 DNAJC15 BPNT2 PSMD1 TGFB3 PHPT1 MAD2L2 MRPS16 CLDN16 MRPL17 TMEM69 TOMM20 OXCT1 CBFB CHRNA6 RYK TUBGCP2 DPP4 NUBP1 DNLZ GMFB NECAB2 DPH3 NPHP1 PSMB3
GEMIN2 TRMT44 GATA4 BDKRB1 FKBP15 TSPAN9 PPT1 SLC38A5 GALNT11 TSPAN5 SFRP4 DPCD AAMP PPP1R13B TIMMDC1 CLTB VPS41 EXOC2 ADK COA3 SDHAF2 MAOA NDUFS4 DCTN6 POLR2L
HSBP1 COL8A1 RNF25 MMADHC PPP2R5A CTLA4 ATP5PB PSMB2 EIF2D G6PC1 PEX2 FAM114A2 MRPS24 ZMYND8 MCCC2 PLBD2 RNASEK PRKCA BOLA3 INHA GPX4 ALKBH3 NOL6 SLCO3A1 MRPS7
POMP PPA2 MAPK9 LAMTOR1 ADH5 CRABP2 CWC15 LSM7 EMC6 LOX PARP1 PDSS2 RPL27 PURB PIAS2 CD99L2 DHODH HBS1L ARGLU1 RIPOR2 MRPL20 RDH13 GNG11 CHCHD1 XPO1
HINT3 BABAM1 AACS PET100 GABRD MAPK15 IRF2BPL NCOR2 LMAN2 CAMK2A TMEM119 UFD1 TXNDC15 TIMM9 SEC13 PPP1R3C EIF5B SLC41A3 YBEY DAB2 ITPA COPG2 ACADSB YAE1 CSNK1D
TNNT3 CRYBG3 MAP4K4 SET FBXW5 MBNL2 RPL30 PRNP GALK1 GLB1 CNBP HTR2C LAPTM4A VAPA CIT BRK1 PIN1 GZF1 TRAK2 ARFGAP1 GSPT1 CMC2 ZNHIT1 KCMF1 GPR150
MAST2 TMEM230 SPRYD4 SMC6 EML1 COX7B LENG8 SSC5D AIMP2 ENO2 PMEPA1 CNGA1 COPS9 USP9X EAPP HMGCS1 MPI CFAP36 ZFR POLR3D PRKAR2A PGLS ATXN10 DNAJA3 TMEM9B
OTUD7B ORAI1 NTAN1 CSF2RB POLR2M MRFAP1 GPRC5C SNRPD2 MTMR7 MLF2 UMOD NDUFB4 TRAPPC5 NDUFA7 PTP4A2 GTF3C6 CREBZF WDR77 TIMM17B ALG2 ANAPC13 ANKRD11 KLHL2 GPX7 NDE1
MTMR2 ACTR1B HAUS7 ERCC8 PIEZO2 DUSP19 UQCRQ SAR1B STK24 HCN1 ALDH4A1 SNRNP40 CDKN2C UBE2D3 HEATR5A PSMD6 ANXA4 GHDC TTC7B TRAPPC2L CLDN12 MRPL35 ZMAT2 CES1 MAP1S
NDUFB5 PRKG2 MRPL45 DNM3 GRHPR PHTF1 NFAT5 GRPR NSMCE1 PHF20L1 TEP1 CDK19 RHOBTB3 NID2 EMC3 TREH CREB3 VCAN STUB1 STRAP VOPP1 GTF3C1 DNAJC12 CLEC2L HARS2
P3H4 XRCC4 PSMC4 MRPL58 UBA3 KCTD17 PPM1L TXNDC17 RAB34 SYS1 PITX3 NXN MKNK2 TRAFD1 TSLIG3A TIMM13 ABCB9 NR2C2 TFRC EMC2 VAMP1 ANKRD24 WDFY1 RHOQ PITPNB
